# positive regulation of G protein-coupled receptor signaling pathway

Organism: Homo sapiens
Source: Gene Ontology annotations
Aspect: biological process
Evidence codes: IBA biological aspect of ancestor; IDA direct assay; IEA electronic annotation; IMP mutant phenotype; ISS sequence or structural similarity

Any process that activates or increases the frequency, rate or extent of G protein-coupled receptor signaling pathway activity.

Genes annotated directly (16):
- ADORA1 (adenosine A1 receptor): involved in, IEA
- APP (amyloid beta precursor protein): involved in, IDA (has input UniProtKB:O88536; occurs in microglial cell; has input FPR2; has input UniProtKB:O88536; occurs in neutrophil) PMID:11316806
- C3 (complement C3): involved in, IDA PMID:15833747
- CCL5 (C-C motif chemokine ligand 5): involved in, IDA PMID:17001303
- DRD2 (dopamine receptor D2): involved in, IEA
- GAS2L2 (growth arrest specific 2 like 2): involved in, IEA
- GPER1 (G protein-coupled estrogen receptor 1): involved in, IDA PMID:15539556; IEA
- INSL5 (insulin like 5): involved in, IBA
- KLK14 (kallikrein related peptidase 14): involved in, IDA PMID:16885167
- KLK5 (kallikrein related peptidase 5): involved in, IDA PMID:16885167
- KLK6 (kallikrein related peptidase 6): involved in, IDA PMID:16885167
- PDE6G (phosphodiesterase 6G): involved in, IBA
- PDE6H (phosphodiesterase 6H): involved in, IBA
- PHB1 (prohibitin 1): involved in, IMP (occurs in endothelial cell of umbilical vein) PMID:24732013
- RLN3 (relaxin 3): involved in, IDA PMID:14522968; IBA
- SLC39A14 (solute carrier family 39 member 14): involved in, ISS; IEA

Further genes annotated to more specific terms (25):
- ACP3 (acid phosphatase 3)
- CAV2 (caveolin 2)
- CHGA (chromogranin A)
- DRD3 (dopamine receptor D3)
- EDN1 (endothelin 1)
- F2 (coagulation factor II, thrombin)
- GRP (gastrin releasing peptide)
- GSK3A (glycogen synthase kinase 3 alpha)
- HIF1A (hypoxia inducible factor 1 subunit alpha)
- ITGB3 (integrin subunit beta 3)
- LRRK2 (leucine rich repeat kinase 2)
- MIR1-1 (microRNA 1-1)
- MRAP (melanocortin 2 receptor accessory protein)
- MRAP2 (melanocortin 2 receptor accessory protein 2)
- NECAB2 (N-terminal EF-hand calcium binding protein 2)
- NOS1 (nitric oxide synthase 1)
- NRXN1 (neurexin 1)
- PKD2 (polycystin 2, transient receptor potential cation channel)
- POMC (proopiomelanocortin)
- PRKCA (protein kinase C alpha)
- PRKD1 (protein kinase D1)
- PRMT5 (protein arginine methyltransferase 5)
- RGS2 (regulator of G protein signaling 2)
- TREM2 (triggering receptor expressed on myeloid cells 2)
- VPS35 (VPS35 retromer complex component)

Identifier: GO:0045745
Synonyms: positive regulation of G protein coupled receptor protein signaling pathway; positive regulation of G protein coupled receptor protein signalling pathway; positive regulation of G-protein coupled receptor protein signaling pathway; positive regulation of G-protein coupled receptor protein signalling pathway; positive regulation of G-protein-coupled receptor protein signaling pathway; positive regulation of G-protein-coupled receptor protein signalling pathway
Parent terms: is a regulation of G protein-coupled receptor signaling pathway; is a positive regulation of signal transduction
Regulates: positively regulates G protein-coupled receptor signaling pathway
Child terms with annotated genes: positive regulation of dopamine receptor signaling pathway (5); positive regulation of adenosine receptor signaling pathway (2); positive regulation of chemokine-mediated signaling pathway (3); positive regulation of adenylate cyclase-activating adrenergic receptor signaling pathway (2); positive regulation of adenylate cyclase-activating G protein-coupled receptor signaling pathway (7); positive regulation of angiotensin-activated signaling pathway (1); positive regulation of phospholipase C-activating G protein-coupled receptor signaling pathway (7); positive regulation of opioid receptor signaling pathway (1)
